# ATP binding

Organism: Mus musculus
Source: miEAA, miRPathDB GO Molecular function mature

microRNAs (2):
mmu-miR-151-5p, mmu-miR-1948-3p
